PMC8863469-JIR2022-1433323.nxml--Targeted-ROS Regulator ROS1
Homo sapiens, Enrichr library Rummagene kinases

Study: PMC8863469
Set type: gene sets mined from supplementary tables of open-access papers
Resource: https://rummagene.com/

Genes (15):
- AATF (apoptosis antagonizing transcription factor)
- BCL2 (BCL2 apoptosis regulator)
- CYP1B1 (cytochrome P450 family 1 subfamily B member 1)
- DDIT4 (DNA damage inducible transcript 4)
- F2RL1 (F2R like trypsin receptor 1)
- FOXM1 (forkhead box M1)
- G6PD (glucose-6-phosphate dehydrogenase)
- GNAI2 (G protein subunit alpha i2)
- GNAI3 (G protein subunit alpha i3)
- PDK4 (pyruvate dehydrogenase kinase 4)
- SESN2 (sestrin 2)
- SH3PXD2A (SH3 and PX domains 2A)
- TGFB1 (transforming growth factor beta 1)
- TIGAR (TP53 induced glycolysis regulatory phosphatase)
- TSPO (translocator protein)
